Organism: Mus musculus
Source: miEAA, GO Annotations indirect mature

microRNAs (9):
- mmu-miR-1192
- mmu-miR-136-5p
- mmu-miR-223-3p
- mmu-miR-26a-5p
- mmu-miR-297a-5p
- mmu-miR-3065-5p
- mmu-miR-3572-3p
- mmu-miR-495-3p
- mmu-miR-9-5p

microRNA set: ureteric bud invasion (GO:0072092)
